# C2H2 zinc finger domain binding

Organism: Homo sapiens
Source: Harmonizome dataset GO Molecular Function Annotations 2025
Set type: molecular function
Association: gene-molecular function associations from curated gene annotations
Measurement: association by literature curation

Interacting selectively and non-covalently with a C2H2-type zinc finger domain of a protein. The C2H2 zinc finger is the classical zinc finger domain, in which two conserved cysteines and histidines co-ordinate a zinc ion. (Gene Ontology, GO_0070742)

Genes (12):
- DPEP2 (dipeptidase 2)
- EHMT2 (euchromatic histone lysine methyltransferase 2)
- GATA1 (GATA binding protein 1)
- GATA2 (GATA binding protein 2)
- HMGA2 (high mobility group AT-hook 2)
- LEF1 (lymphoid enhancer binding factor 1)
- SRRM2 (serine/arginine repetitive matrix 2)
- TAF9 (TATA-box binding protein associated factor 9)
- THAP7 (THAP domain containing 7)
- WT1 (WT1 transcription factor)
- ZXDA (zinc finger X-linked duplicated A)
- ZXDC (ZXD family zinc finger C)

Link: http://amigo.geneontology.org/amigo/term/GO:0070742
